Organism: Homo sapiens
Source: GeneSigDB
Tissue: Lung
Study organism: Human
Platform: miRNA Array
Source paper: PMID 20068076, SuppTable41

Genes (71):
ACOX1, ALB, BMX, CDKL3, CNTNAP1, CRKL, CYP27B1, DNAJC7, FOXB1, GRPEL1, HOXC8, MDH2, ME2, MIR107, MIR122, MIR126, MIR127, MIR181A1, MIR191, MIR192, MIR195, MIR197, MIR202, MIR203A, MIR204,
MIR205, MIR206, MIR210, MIR211, MIR212, MIR214, MIR215, MIR216A, MIR217, MIR219A1, MIR221, MIR222, MIR223, MIR224, MIRLET7B, MORC1, MRPS16, MRPS2, NSMAF, NUDT3, NUP188, OLFM1, OLIG2, OPRL1, PDE4DIP,
PEX16, PNPLA2, POFUT2, PPP3CC, PTH, REPS1, RFXAP, SAFB, SKIC8, SLC24A3, SMPD1, SYNE1, TACSTD2, TIMM17A, TM2D1, TRIO, TSPAN5, TTC12, USP19, VDAC2, YRDC

Signature: Lung_Landi10_167genes
SuppTable 4: Correlation of miR expression and mRNA expression of predicted target genes for miRs differentiating adenocarcinoma from squamous cell carcinoma tissue samples
